Organism: Homo sapiens
Source: Enrichr library BioPlanet 2019
Set type: genes taking part in a curated pathway
Resource: https://tripod.nih.gov/bioplanet/

Genes (27):
AKT1, EIF4A1, EIF4A2, EIF4E, EIF4EBP1, EIF4G1, EIF4G2, EIF4G3, GH1, GHR, IRS1, MAPK1, MAPK14, MAPK3, MKNK1, MTOR, PABPC1, PDK2, PDPK1, PIK3CA, PIK3R1, PPP2CA, PRKCA, PRKCB, PSMC4,
PTEN, RPS6KB1

Set: eIF4E and p70 S6 kinase regulation
